# Highly expressed in Muscle cell

Organism: Homo sapiens
Source: miEAA, Cellular miRNAome Highly expressed mature

microRNAs (15):
hsa-miR-199a-3p hsa-miR-99b-5p hsa-miR-92a-3p hsa-miR-143-3p hsa-let-7f-5p hsa-let-7i-5p hsa-let-7a-5p hsa-miR-125b-5p hsa-miR-10b-5p hsa-miR-100-5p hsa-miR-21-5p hsa-miR-27a-3p hsa-miR-22-3p hsa-miR-26a-5p hsa-miR-127-3p
